# GO0003184 pulmonary valve morphogenesis

Organism: Homo sapiens
Source: miEAA, miRWalk GO mature

microRNAs (40):
hsa-let-7b-5p, hsa-let-7c-5p, hsa-miR-1-3p, hsa-miR-106a-5p, hsa-miR-107, hsa-miR-10b-5p, hsa-miR-124-3p, hsa-miR-128-3p, hsa-miR-129-5p, hsa-miR-130b-5p, hsa-miR-141-3p, hsa-miR-144-3p, hsa-miR-148b-3p, hsa-miR-155-5p, hsa-miR-16-5p, hsa-miR-17-5p, hsa-miR-181a-5p, hsa-miR-181c-5p, hsa-miR-183-5p, hsa-miR-196a-5p, hsa-miR-200c-3p, hsa-miR-21-5p, hsa-miR-23b-3p, hsa-miR-24-3p, hsa-miR-25-3p,
hsa-miR-27b-3p, hsa-miR-30a-5p, hsa-miR-30b-5p, hsa-miR-326, hsa-miR-335-5p, hsa-miR-34a-5p, hsa-miR-34b-3p, hsa-miR-34c-5p, hsa-miR-375-3p, hsa-miR-449a, hsa-miR-524-5p, hsa-miR-744-5p, hsa-miR-92a-3p, hsa-miR-93-3p, hsa-miR-98-5p
